Disease: pontocerebellar hypoplasia type 3
Species: Homo sapiens
Database: Alliance of Genome Resources disease annotations
Description: A pontocerebellar hypoplasia that is characterized by progressive microcephaly, hypotonia, dysmorphic features, profound intellectual disability and seizure, has material basis in autosomal recessive inheritance of mutation in the PCLO gene.
Identifier: DOID:0060272
Synonyms: cerebellar atrophy with progressive microcephaly; CLAM; PCH3; PCH with optic atrophy
Parent terms: is a pontocerebellar hypoplasia
Evidence codes: IAGP association of genotype and phenotype

Associated genes (1):
- PCLO (piccolo presynaptic cytomatrix protein): implicated, IAGP
